ML150 Analog
Homo sapiens, Probes & Drugs

Targets (6):
- PKM (pyruvate kinase M1/2): biochemical pActivity 4.9
- MEN1 (menin 1): biochemical pActivity 4.4
- KMT2A (lysine methyltransferase 2A): biochemical pActivity 4.4
- HPGD (15-hydroxyprostaglandin dehydrogenase): biochemical pActivity 4.55
- ALDH1A1 (aldehyde dehydrogenase 1 family member A1): biochemical pActivity 4.7
- RORC (RAR related orphan receptor C): biochemical pActivity 4.85
